hydrolase activity, acting on glycosyl bonds
Sus scrofa, Gene Ontology annotations

Catalysis of the hydrolysis of any glycosyl bond.

Identifier: GO:0016798
Synonyms: glycosidase activity
Parent terms: is a hydrolase activity
Child terms with annotated genes: hydrolase activity, hydrolyzing O-glycosyl compounds (95); hydrolase activity, hydrolyzing N-glycosyl compounds (25)
Aspect: molecular function
Evidence codes: IBA biological aspect of ancestor; IEA electronic annotation

Genes annotated directly (1):
- CLN5 (CLN5 intracellular trafficking protein): enables, IBA

Genes annotated directly: enables, IEA (14):
MANEAL, MACROD1, CPSF6, LYZL6, CD38, MUTYH, NEIL2, NEIL1, HPSE, BST1, MANEA, MACROD2, CTBS, HPSE2

Further genes annotated to more specific terms (105):
SMUG1, KLB, ADPRHL1, GBA1, GANC, LOC100625897, PARG, GBA2, SPAM1, HYAL4, IDUA, ENGASE, NAGA, MYORG, LYZL4, GLA, SPACA5, OGG1, MAN1A1, MAN1A2, GLB1L2, MGAM2, DNPH1, TDG, OARD1,
SARM1, NTHL1, HEXB, NEIL3, GANAB, LCTL, OTOG, NEU1, HPX, AGL, GNE, MAN2B2, MAN2B1, HEXD, SIRAL1, KL, NEU2, A0A286ZJU7, LYZ, CEMIP2, ABHD10, HYAL2, NAGLU, CEMIP, MAN1C1,
MAN2A2, GLB1L3, GBE1, DCTD, GM2A, GALC, EDEM2, GBA3, UNG, MOGS, ADPRH, TREH, GUSB, FUCA2, LOC110258087, MAN2C1, I3LLP2, HYAL3, NEU4, LOC100153854, P12067, MANBA, OVGP1, LOC100523177, ADPRS,
A0A287AWZ4, MBD4, MPG, I3LVS2, OGA, OTOGL, HYAL1, AMY2, NEU3, MAN2A1, SI, HEXA, P12069, LALBA, MGAM, MAN1B1, GAA, LOC110258046, PGGHG, I3LSA5, SPACA3, LOC100625807, QNG1, GLB1L, EDEM3,
GLB1, CHIT1, CHIA, FUCA1, EDEM1
